IL1 and megakaryocytes in obesity
Homo sapiens, miEAA, miRPathDB WikiPathways mature

microRNAs (7):
hsa-miR-139-5p, hsa-miR-132-3p, hsa-miR-9-3p, hsa-miR-21-5p, hsa-miR-155-5p, hsa-miR-146b-5p, hsa-miR-146a-5p
